GO term: smooth muscle contraction
Species: Sus scrofa
Database: Gene Ontology annotations
Description: A process in which force is generated within smooth muscle tissue, resulting in a change in muscle geometry. Force generation involves a chemo-mechanical energy conversion step that is carried out by the actin/myosin complex activity, which generates force through ATP hydrolysis. Smooth muscle differs from striated muscle in the much higher actin/myosin ratio, the absence of conspicuous sarcomeres and the ability to contract to a much smaller fraction of its resting length.
Identifier: GO:0006939
Synonyms: visceral muscle contraction
Parent terms: is a muscle contraction
Child terms with annotated genes: tonic smooth muscle contraction (4); phasic smooth muscle contraction (8); vascular associated smooth muscle contraction (6); gastro-intestinal system smooth muscle contraction (4); urinary tract smooth muscle contraction (2); small intestine smooth muscle contraction (1)
Aspect: biological process
Evidence codes: IEA electronic annotation

Genes annotated directly: involved in, IEA (6):
- BDKRB2 (bradykinin receptor B2)
- HTR1D (5-hydroxytryptamine receptor 1D)
- HTR2B (5-hydroxytryptamine receptor 2B)
- HTR7 (5-hydroxytryptamine receptor 7)
- ROCK2 (Rho associated coiled-coil containing protein kinase 2)
- TPCN2 (two pore segment channel 2)

Further genes annotated to more specific terms (13):
- SULF1 (sulfatase 1)
- TIFAB (TIFA inhibitor)
- EDN2 (endothelin 2)
- MYLK (myosin light chain kinase)
- ATP2B4 (ATPase plasma membrane Ca2+ transporting 4)
- SULF2 (sulfatase 2)
- EDNRA (endothelin receptor type A)
- EDN1 (endothelin 1)
- EDNRB (endothelin receptor type B)
- EDN3 (endothelin 3)
- SCN11A (sodium voltage-gated channel alpha subunit 11)
- MYL9 (myosin light chain 9)
- NEUROG1 (neurogenin 1)
